Growth/differentiation factor 15 (GDF15)
Therapeutic Target Database, clinical trial target

Gene: GDF15
Synonyms: Prostate differentiation factor; Placental bone morphogenetic protein; Placental TGF-beta; NSAID-regulated gene 1 protein; NSAID-activated gene 1 protein; NRG-1; NAG-1; Macrophage inhibitory cytokine 1; MIC1; MIC-1; GDF-15
Class: Growth factor
Function: Regulates food intake, energy expenditure and body weight in response to metabolic and toxin-induced stresses. Binds to its receptor, GFRAL, and activates GFRAL-expressing neurons localized in the area postrema and nucleus tractus solitarius of the brainstem. It then triggers the activation of neurons localized within the parabrachial nucleus and central amygdala, which contitutes part of the 'emergency circuit' that shapes feeding responses to stressful conditions. On hepatocytes, inhibits growth hormone signaling (By similarity).

Drugs by highest clinical status
Phase 2: Ponsegromab
Phase 1: CIN-109
Preclinical: CIN-209
